Set: Head and Neck Carcinoma
Species: Homo sapiens
Database: Enrichr library DisGeNET
Set type: genes associated with a disease
Resource: https://www.disgenet.org

Genes (113):
MIR134, ANGPTL4, ITGA3, TNF, MMP8, ERBB2, PTPRC, ASAP1, PRAME, P2RY2, MAP3K13, GALR1, NAT2, MYCBPAP, SLC43A2, FGFR4, P2RY1, BCL2, DDIT3, SDC1, CYP1B1, NLRP3, UBE2Q2, ERBB3, MIR146A,
TFPI, HSPD1, BRCA1, SPARC, PHF20, SERPINE1, MIR31, LAT, DPYD, BAX, MMP9, SRC, MMP14, PIM1, SEMA4D, FGFR1, HPSE, IQSEC1, FGFR2, PIK3CB, MAGEA1, ARF6, MAGED4B, IL4, LINC00328,
CASP8, RFC1, CYLD, EGFR, F2RL1, P2RX1, P2RX2, COL18A1, SLC7A5, CSF3, TYMS, HPSE2, GAL, FHIT, ATM, CD44, P2RX5, TP53, AXL, CD274, EGF, LONP1, LUC7L3, GABPA, MIR21,
MTHFR, LTB, P2RX7, INSRR, UGT2B17, CCND1, ERCC1, FASLG, CDKN2A, SMAD4, IL2, ALOX15B, P2RX3, PIK3CA, CDC73, DNMT3B, E2F1, MDM2, MAPK8, CSNK2A1, IL10, P2RX4, MGST1, IGF2, P2RX6,
JAG1, IL18, WWOX, ATF2, NFE2L2, MAP3K5, LCK, CASP9, CSF3R, MAGED4, TGFBR2, NOTCH1, RARB
